ELL2 (elongation factor for RNA polymerase II 2) (part 4 of 4)
Homo sapiens, TFLink, small- and large-scale evidence

Targets, continued:
ZNF613, WFDC3, RAB3IL1, PDE7A, TSHZ2, CFAP263, IMP4, TMEM181, FGGY, UBE2Q1, NPR1, DHRS1, TTLL9, USO1, ACOX1, CNIH1, PTPN11, NBPF15, MRPS10, EIF6, HPS6, THRAP3, ANXA5, POU3F1, TAF2,
CNTN5, VMAC, SETD1B, NKAIN4, ABCA5, TWIST1, SPOPL, SYPL1, ACOT9, PTS, HDAC1, RPS6KA2, HDDC3, PTGES3, SLC15A4, COPG2, GHDC, SOD1, HECTD3, PANK1, TSPAN10, TMEM200B, CGRRF1, POLR1F, PREPL,
MEA1, ATXN7, MANBAL, MYDGF, ARHGEF40, RNF8, GJB7, CXCL8, VPS13C, AACS, CA14, SLC25A38, DIS3L, JUND, DEDD, RCC2, MYO1F, ADAM22, PPDPF, SEMA4A, SMYD2, PELI1, ZSCAN2, GLRA1, ZBTB14,
LOXL4, C3, ZNF33B, BUD13, NFRKB, BBS7, POP5, CREB3, C1orf56, LIG4, ITK, SIKE1, HLF, GMFB, RNF157, PGAP3, CLCN3, CREB3L1, RADIL, CREB1, ITSN2, RNF212B, CARS1, CDK19, MAN2C1,
RNF169, TOMM22, TMEM141, ZNF181, DENND1B, CTBP2, NR6A1, WDR37, ELN, TRPT1, CD99L2, ABCD1, DSCAML1, HESX1, ARL8A, PHAX, NRBP1, STARD8, SIRT3, SDF2, CNTNAP1, DRC1, ERBB2, TMEM139, ITPRIPL2,
ZNF483, LTV1, DYNLRB2, EEA1, YTHDF3, MSRB3, LRRC24, ANKUB1, EPB41L5, FAM135A, IDH3G, TIMMDC1, LYPD3, ZNF350, CACNA1H, NXPH1, INSL6, ZC3H7A, VPS13A, BCAT1, ATP6V1H, SLC35D2, SYTL2, CARNMT1, CRISPLD2,
THAP7, CCPG1, LHX6, RTL8A, MIOX, TRAV13-2, RMDN3, ADAT2, CDCA7, ABCA7, EML2, RETSAT, TP53BP2, SNAI1, INTS2, MARCHF5, ZNF671, MINAR1, SNAPIN, ZBTB34, SOCS5, SQSTM1, IGLV9-49, DAO, TEX38,
RAP2C, THAP1, GCC2, ARID1B, LOX, SRR, KDSR, TLCD1, ENO4, GFM1, MBTPS1, EPHA6, ENTR1, GPHRB, INF2, PITHD1, IL17RC, STEEP1, SMAP1, ARIH1, MSH2, ELAVL1, PRDX2, WNT3, CTSD,
MYT1L, UBE2B, FANCL, STAC, SLC35E2B, FOXD1, KIF3B, UTP14A, PTPRF, DEPDC4, DUSP1, SATB2, LEMD3, KATNB1, CDR2, FRY, ZNF507, DNAJC6, AGFG1, PLCXD2, WEE1, PTOV1, NES, ATP5IF1, KCNN3,
EIF4E2, SDR39U1, SESN1, CIP2A, GLUD2, ASH1L, TAF5, QRSL1, CCND1, OCEL1, GATM, ARHGAP5, MSX2, TRAFD1, FAM227A, BACE1, ZNF74, PIAS1, ATP6V1E2, GGH, USP45, RALGPS2, ADAM9, HSPA4, MIS12,
IZUMO4, PDIA6, DUS3L, H2AJ, NELFE, MAPK1IP1L, LYAR, VEGFA, POLR2M, CALCOCO2, ATP8A1, EMG1, RPS14, ETFA, FNBP1L, MRPS33, ADD2, DTX3L, GTF2H3, TTLL1, NLGN2, GNAI3, C2orf68, PARM1, RIOX1,
POMGNT2, RFNG, LGALS1, FBXO8, IRF9, KLHL12, GYG1, ZNF830, MED19, SENP3, TOP1MT, HNRNPDL, KIF22, KAZALD1, SERINC5, GMNC, OLFML2A, DIMT1, COX8A, PPP2R5A, MIEF1, VEZF1, TMC7, ZNF283, MED17,
AK9, LRRC34, SPRY1, RAD9A, TMX2, B3GLCT, EFCAB6, CLASP1, NSMCE2, ARL14EP, SNAI2, PRMT2IP, ATP5PD, CCDC127, RNF115, TRIM44, KLHDC10, RAVER2, CRYBB1, MIF4GD, UBE2D2, SMARCAD1, TOR3A, ZKSCAN1, CCDC169,
SHANK1, TK2, TRAJ7, CDYL, TMTC4, ALDH16A1, CENPT, VPS13D, STK35, PVALB, SRSF4, PPP1R11, SRGAP2C, SRCIN1, SH3GLB1, METTL25B, HOGA1, G2E3, DNAJA2, TTLL7, ANKRD33B, JRK, AP1G2, SMG9, MDM2,
POGK, MAPRE2, MRPS22, HNRNPA1, IL13RA1, NECAB3, NDUFB5, CLDN23, STXBP1, CPEB2, NTNG2, EFNA1, L3MBTL2, PHC3, ARAF, MT-ND2, CAPRIN1, TRDMT1, SLC25A12, ALKBH6, ULK1, MRPL36, SCRN1, DNMT3A, CD99,
MMGT1, GGA1, BAP18, ZC3HC1, SLC9A6, PSKH2, PPIL6, IQSEC1, NOL9, INO80B-WBP1, TGFBR2, ACADM, CMBL, GCH1, IGFBP3, B4GALNT1, TRIM68, RPL31, TRIM45, ETNK1, ZCCHC7, ATP6V1G2-DDX39B, KDM4B, NKX3-2, NAT14,
TRIML2, OAF, ZNF230, CNST, COPS7A, ZFYVE27, ADAMTS5, SUGP2, NAE1, MYADM, PEX13, NFE2, BBC3, CPAP, TSPAN7, RBM33, ADRA2C, CLNS1A, CUX1, ERMARD, CCNC, SNRPE, DNAL1, FERRY3, SERINC1,
C6orf89, OIP5, ZMIZ1, ZNFX1, RRP1B, IL17D, PSORS1C1, MICOS13, ERI1, PDAP1, ZC3H4, ABLIM3, ZNF275, PPP1R15B, PUS3, CEACAM7, PPCDC, GOLGA8A, SF3B2, NUDT4, CDC73, RSL24D1, USP5, SLC27A6, MIMS1,
SPSB2, RRP36, METAP1, WDR4, SEC24B, MGAT4B, PROS1, RBM25, RABEP2, NUB1, LRRC57, TIGD4, PTBP3, DPEP2, FGFR1, C19orf44, CFAP68, OSCAR, NOPCHAP1, FBXO2, MSC, WARS1, ADCYAP1, NEURL4, POLN,
CCNL1, EPN2, DLGAP5, TMEM256-PLSCR3, PAM16, NBAS, AURKB, DERA, RBPMS2, TNPO3, SLC75A1, CCDC175, RTN4RL2, MEPCE, CNPY2, RPLP1, HDHD3, CHAF1A, KLHL40, EBF1, JOSD2, CSRNP2, RAB35, GNPAT, DCP2,
ANKRD26, ZNF324, PLIN3, TRAM1, THOP1, ODAD1, UBL5, IGLV3-12, RNF19A, COL22A1, ARHGAP4, PTGR2, MGLL, STAT5A, POLR2L, ATG101, SALL1, JMJD1C, PPP6R1, OSTM1, BRMS1, CAAP1, ARHGAP19, TEX55, TRPC1,
NUP214, RHBDL1, SLC60A1, KLHL28, FOLH1, E2F6, PPFIA1, KDM5B, CRELD1, PSMG1, KAT14, POLDIP3, MKRN3, BCAP31, MPZ, DTD1, FLAD1, RAB3IP, KRT17, SMIM29, SUGT1, RWDD2B, AJUBA, ALG12, PLA2G4B,
SOCS4, SAMD8, ASB5, WASF2, AKT1, TUBG1, CLPTM1, RUNX3, PDXDC1, NOS3, YIPF5, PRKACA, TTC7B, WBP1, MRPS6, RPL32, ZNF619, MAP3K6, COTL1, IRAK4, C19orf12, PLEKHM3, ANKIB1, TBC1D31, TP53I3,
GPR156, SF3B1, TMEM9B, ANKRD13C-DT, BUD31, LIN9, VARS2, GINM1, MRPL57, TAFA5, SNX4, ACACB, ZNF846, CSNK1D, R3HDM2, YWHAE, GPR3, HENMT1, CPEB4, C1orf122, ZNF75D, STT3A, DACT2, TEX30, NDUFS3,
ZKSCAN5, TRIM29, WDR20, ZNF573, PDK3, ORC6, INSR, ISY1, RALGAPA2, GIPR, LNX2, DCAF11, HTRA2, BACH2, HDAC5, EZH2, NSUN6, RCBTB2, MAST1, LIN7C, RANBP3, HMGB3, SLC6A9, ZNHIT1, SYP,
NFYC, GANAB, FANCE, STK16, ACADS, SSRP1, DHX34, KPNA4, NUP50, NTRK2, TERF2IP, SCN5A, RPS24, COL1A1, JSRP1, ATP5PO, STK26, TRAV6, CCDC174, THAP3, TTC34, KLHDC9, FZR1, PSME3IP1, GNRH2,
TRA2B, ZFYVE16, MTUS2, ADNP2, TRBV13, TMEM123, INPP5K, C8G, HCFC1R1, LEPROT, HTR3D, ARMC10, BOP1, CCDC30, COA6, ADAM15, WDR31, SCRIB, RBM3, GNB2, ARRDC4, SLC25A23, POMT2, ARL13B, GRPR,
MRPS26, AMIGO3, ZFP14, CSRNP3, CXorf38, FLII, PITPNM1, EXPH5, SELENOO, JPH3, PTPRK, ARL5B, XRCC2, PXK, CEMP1, ALG2, TULP2, KLHL7, RPUSD2, GABARAPL1, ATXN7L3B, PKDCC, NEFL, MGMT, MED29,
CKLF-CMTM1, CLDN16, NDUFS5, TMEM256, UBTD1, FBXO28, SBNO1, U2AF1L4, MISP, NEK10, MTPAP, IKBKE, CFAP73, TDP2, MRPS7, PDHA1, CYLD, PTPN9, EVC2, HP1BP3, PABPN1, TWF2, JPH1, PATZ1, ZNF746,
THRB, LRRC10B, ANXA4, PIGL, SCGB2B2, CCDC85B, AQP5, CREM, TMEM65, SEL1L, COMT, CDC23, VPS50, MEIG1, PRKCD, IL34, PRR14L, AGTPBP1, PAFAH1B3, YPEL2, DNAJB1, IQGAP2, ACOT13, NDUFA9, MC5R,
CCDC63, ZNF668, PHGDH, HSPE1-MOB4, KLK10, UBQLN2, TSPAN3, FAXC, SERGEF, CIAO2B, DDX59, MACROH2A1, EME2, CMC4, KCNQ3, GARS1, ZNF143, SART1, TTLL13, TSLIG1, HOXB6, NOL4, SH3TC1, SPCS3, SPRED1,
LRRC3, CEBPE, KRABD2, SEPTIN2, TRAPPC1, BBIP1, STK36, RNF43, DPM1, TASP1, PSMB6, STAG2, TRIP6, CD68, GASK1A, RABL3, ENC1, RHOF, ISLR2, NGFR, CACYBP, CDK8, SIRPA, ALS2, RARS1,
BAG5, ERCC3, CCDC34, ITGAE, TEDC1, SAMD4A, ALDH1B1, FAM167A, HAPLN1, GPR160, ZNF318, RNF208, ZNF774, DNM1L, C15orf40, SLC37A3, KIRREL3, CCR3, CLCN2, ANAPC4, ASMTL, ENTPD7, RTF2, SECISBP2, FH,
INO80B, G6PD, NFATC2IP, TTC38, CSAD, HSF1, ZC2HC1A, RAB5A, STK32C, ZBED5, TERF2, PPFIBP2, TPBGL, GRXCR2, RBX1, PIGP, THOC2, FKBP2, THADA, PLEKHG5, FKBP10, ANKRD46, EARS2, GCLM, BPTF,
ALDH1A3, RPS10-NUDT3, WDR87, KRT18, STAM, GON7, DENND2B, KANSL1, UFC1, CCDC183, PRR11, SUCLA2, NSMCE4A, IRF8, ITGA9, PEF1, TM2D2, POLR2K, DMRT3, VWA3B, SON, CHKB-CPT1B, ASIC1, CAPN12, PUM3,
ZNF79, SPINDOC, ESYT3, TPPP, ZNF407, DHX16, WBP2NL, HSPBP1, CDCP2, EFNB3, FSAF1, SCUBE2, RSU1, GPR21, ST13, RBP2, DNAAF19, TMEM218, CYSRT1, PFKFB3, SYCE3, TRABD2B, CAP1, H1-4, CETP,
KRAS, BLOC1S1, RPS15A, NOL8, GINS3, OSBPL10, SYNPO2, LLGL2, RASAL2, SMIM15, ILK, HDAC2, ANKRD33, KIF11, SNTB2, ZNF554, COL4A4, PLIN1, KLRF2, PKD2L2, CLK3, COQ10B, ZNF136, TRBJ2-5, SLC2A13,
RAE1, SCAPER, MRTFA, COQ6, CYP4F3, CRYM, RNASEK, S100A12, S100PBP, LHPP, NKAIN1, RAPGEF3, UQCC5, SELENOK, ARK2N, NUP210, CCP110, ARID3A, UBALD1, RPS6, ILKAP, MTMR1, ASRGL1, TLE6, LETM1,
PKIG, SCD5, ZNF114, SYCE1L, RCC1, EOGT, SUSD6, MAPKAPK5, PPP1R8, GHITM, IRGQ, NOP2, MICB, EEF1B2, NOP16, ERH, BLM, SNRPB, PAN3, IRF1, GEM, KLHL20, SLC25A24, SRPX2, LAMA1,
DEAF1, THAP5, ZNF780A, MAPK6, FOXL1, VIPAS39, POLR2A, USP33, TUSC2, COA4, ATP5MC2, IL1RAP, CREBL2, KDM2B, ZNF445, JPH2, MBOAT2, MKNK1, RESF1, PSRC1, TMEM230, ECI2, TRIM24, SCRN3, PPP1R7,
TSHR, PLPP3, MRPL40, ESD, PRR35, WIPF3, HSP90B1, FUT7, SLC35F5, APBB1, PLD1, CELF5, PRRG1, FAM171A2, MFN1, DCAF15, TIMP2, GALNT11, PTPRE, HK1, GIMD1, TGS1, SARS1, CCDC88C, SLC24A1,
DDX49, HSPA2, SENP6, HSPB9, SMIM26, GAN, CEP170, NAA38, CYB5A, ABL2, SPR, HNRNPM, MFSD1, NPRL2, SDHA, ZMAT2, USE1, ELL2, SNX29, AJM1, SFMBT2, BBS10, TMEM45A, C7orf25, GEMIN6,
BTF3, GNAZ, CAPN7, EXTL1, UBR1, MAPKAPK2, TRAK2, OSBPL1A, CDH3, PEX12, USP40, MSMO1, LSG1, ZNF197, MRRF, SHCBP1, HSP90AA1, CHMP1A, WDR33, TAOK3, MKRN1, CYCS, ZC3HAV1L, AGBL4, MMP11,
MRPS16, RERE, ESRRA, ZFP37, DPP7, FOXA3, AP4M1, NUP37, DGCR6L, ZNF45, RRAD, IGKV6D-41, LARP7, RELCH, NBN, ZNF703, HIF3A, MARK2, GNL3L, AFG2B, DOK7, ENPP4, SIPA1L1, ACTR10, FSIP1,
POLR1E, TTI2, DENR, ZCCHC2, LINS1, TMEM232, WDR46, CFAP206, NUDT17, TWSG1, GRIPAP1, PLEKHA3, PASK, KCND2, DSTYK, UPF3A, ZBTB7A, NIPSNAP2, RPL27A, ABHD3, ANKRD23, DPY30, TOPORS, RTL8B, CNNM2,
LMOD1, TMEM170B, RPL14, TANGO2, MOB3A, EBF4, APBB2, RCN2, LTA4H, FMO5, EFL1, ZNF222, ATG12, TTC1, SSH2, NMI, SSU72, GALNT18, SLC30A1, PLLP, PSMD12, RPN2, BLOC1S6, RAD52, PMM1,
CDCA5, NME1, ATP2C1, NOP9, SNX13, OSGIN2, IRAK2, UGGT2, TMEM260, FTO, UCHL5, PLEKHA1, SH2D7, PPFIA3, SAMM50, FZD8, UQCRQ, ATRN, STX8, PAPOLG, SDE2, ODAD3, IQCN, SLFN12L, FOLR3,
GOSR1, UMAD1, TNNT2, GPN3, CREG2, PGBD3, RPAIN, BABAM1, FERMT1, ZBTB39, ROBO1, ZNF800, PPA1, EIF4G2, CCN2, TOX, STOML1, WDFY2, MCRIP1, DDB2, USP53, ANKLE2, CDC25C, SDHAF4, ABRACL,
NDUFB9, HOXC12, MRPS34, GOLGA2, GTF2E2, WNT9A, ATP6V1E1, LEO1, PIGG, SLC2A8, ZNF70, DHX9, RHOG, UTP20, UVRAG, GLUD1, CRTAP, DAPK2, LRATD2, RYR2, SLC44A2, RBM15B, CACNG6, MIB1, SWSAP1,
PRSS50, OXSM, MAPK14, SLC22A23, AGAP3, SPATA4, HARS2, NELFB, DGKH, ZBTB48, LRRN2, PLGRKT, NFKBIZ, NPHP4, POLRMT, ARHGAP28, SNX32, RBM19, ELP6, RAB11FIP2, ZNF823, PHKA2, ZNF461, RPS3A, ZSCAN16,
MRPL54, MSH6, SIAE, TLK2, BRI3BP, SYNJ1, CD59, ZSCAN10, RHOA, TEX261, KLHL32, AGT, SMUG1, NFIA, PACSIN2, SLC24A3, MOB3C, CCR1, DGKG, PRPSAP1, SCNN1A, ZNF526, TSNAX-DISC1, RTL8C, FGF7,
SLC35A1, SLC12A2, NUP42, OGT, RGMA, ACTR3C, PEX3, MSH4, KIF21A, DNAJC1, MTHFD2, ACRBP, MKNK2, CCDC157, TTLL4, INPP5E, GTF3C6, ASDURF, G3BP1, VPS37A, POLE3, CCDC88B, RPL17-C18orf32, NFAT5, EWSR1,
MRE11, ADAT1, RREB1, RAB39A, SHOX2, PRXL2C, CYP4V2, MTFR1, TUBG2, GNAT2, KLF10, LDLR, BORCS7-ASMT, CMAS, RBMX2, TET3, UIMC1, UGDH, DST, NOXO1, ORC1, SYT12, CAPZA2, SAMD11, LRSAM1,
CDON, RFC3, MAPK15, PURB, RRP1, SIRT4, RBM20, GEMIN8, IKBIP, AP2B1, PRDM1, SCARA5, ZNF84, NDUFB6, HES4, DNAJA1, MOCS3, LARGE1, MMADHC, GALNT1, TPD52, ERAL1, PTGR3, AP3M1, CASP3,
COQ5, CYP2J2, NDUFAB1, NXPE3, ZNF596, EPHB6, DHODH, PMEL, TOMM6, SNX30, ABHD13, WASHC5, AQP7, ABHD18, EIF4EBP1, SEL1L2, AIMP1, ACVR1C, LARS1, LMBRD1, GTF2A1, PIK3C2A, PLXDC1, CPLX1, SYNE1,
SYNC, CARS2, EEPD1, PRKCZ, RPAP1, CRLF3, RSL1D1, POLR3A, CEP55, NAGPA, RPL28, ZDHHC11, GSKIP, GPC1, LRR1, TRIM2, DARS2, SIRT6, CLCC1, RDH10, RABEP1, TXNL1, FAR1, KPNA3, PRDM15,
MZT1, CRHR2, ZNF217, QTRT2, SVOP, MAPK3, MRI1, HNRNPA2B1, TMEM105, NUS1, PAK5, RBM26, HBEGF, ALG3, MMP24OS, ZNF837, WDR47, ZNF292, CCT6B, NAA16, MGAT5, TMEM258, MATN1, RPS20, NUTM1,
LEKR1, DIP2C, NEUROD1, LYPD5, CCNT2, C1QTNF6, SETDB1, MCC, SLC25A1, POP4, ZNF593, RNF215, RLIG1, PRMT5, RRP7A, ATN1, RPTOR, PDK2, CSF3, HTRA3, RHOD, DNAJC30, DHX29, ATP6V1C1, VPS36,
ZNF18, STARD7, RMND1, ZNF736, SULF2, CEP295NL, SIRT5, DBF4, TMEM43, KCTD5, NOXA1, WBP11, C5orf34, FZD6, VEZT, CCDC93, PPY, LRRC25, HELLS, HMGCLL1, TM9SF4, IARS2, NR4A3, PROCR, GARIN2,
GKAP1, MED14, CTDSP1, BORCS5, TACC2, RPS25, PHF19, PLEKHH2, PSKH1, GTF2F2, EMC3, NANOS1, ARHGAP22, KANTR, RPS6KL1, MCM3, GLE1, KIF18B, FKBP14, PRIM2, ZSCAN32, TAF10, EXOC5, UNC13D, ZBTB8A,
LSP1, EFCAB10, PPARGC1B, DMTF1, NCAPH2, CD276, THAP11, WDR82, GGNBP2, WNT10B, IGLV3-21, SP4, AGPAT2, CA2, CD109, ORC3, TNS2, TDG, LRWD1, YIF1B, NXN, MED27, ZNF628, SPECC1L, DTYMK,
RANBP1, LGALS12, PIK3R1, HSBP1, STYXL1, EIF3M, TMEM91, GNG5, FUS, TUBGCP5, TAPT1, PARP8, SCGB1D2, TMEM265, TBX10, NCSTN, COL8A1, CHCHD6, SLC35D4, HSD17B6, NT5C, TBC1D17, MTA1, SLC16A12, MAPRE3,
DCPH1, FAABTP, GTPBP3, CCDC137, SLC49A3, KIAA1328, FARSA, FBXO4, POLR2H, TYW5, NCOA5, TMEM209, TMEM239, ZNF821, CCT4, FKTN, HMCN1, TSPAN1, TEP1, FAM120A, AGAP1, NKAP, PMS2, TEFM, FHAD1,
TMEM177, NFE2L3, RPF2, NDUFAF5, MAX, TLNRD1, TGFB2, IFT46, MGA, HJURP, SPEG, KMT2D, CCDC47, EP300, TBC1D19, SMG5, ROBO3, HNRNPUL2-BSCL2, EIF3A, ASF1A, ZNF654, MTHFS, URB2, NEK1, MAP3K14,
IGF2R, RMND5B, SLC27A5, ZNF397, WIPF1, BCKDHA, RPAP3, PANK4, STAT3, APC, FZD5, RABGEF1, MARCHF8, DEMA1, N4BP2L2, PDF, BEST2, NRAP, SDAD1, LAMTOR3, SPG7, BTG2, FMNL2, INO80C, ANKRD50,
APOE, BPIFB2, ATF3, ZBTB22, NRIP1, SLC8A3, BPHL, ZNF296, ZNF546, EIF5B, ANKEF1, LASP1NB, CEPT1, CAPNS1, ABI2, SIPA1L3, IFT20, CDK5RAP1, PGRMC2, UBE2F, MARK3, NARS2, CHMP5, NCLN, CCDC178,
MTX1, HEBP2, HNRNPL, LIN7A, NR2F1, RORC, CCDC71L, PFDN1, EHMT1, SKA2, NFIB, WDR7, KHDRBS1, NOC4L, PGP, FANCG, NHP2, NMNAT1, RPRD2, POLR1A, PAOX, PSCA, HOXA6, DYNC1H1, VRK2,
KICS2, MLF2, ID4, DR1, PTGER3, TMEM168, RCBTB1, PHIP, ATXN7L1, CD46, MIS18BP1, TMEM167B, TMEM165, ELOVL1, RPS2, ARF5, ENTPD4, PTK2, CFDP1, NINL, IFFO2, SHROOM3, PAWR, ASB9, DHRS7B,
ATP5F1E, ZNF672, SERPINH1, NF2, AKIRIN1, COL5A1, POLE4, ZNF574, NUDC, CDHR3, NFIX, IFIT1, ACSL4, ANO5, SCAI, DCUN1D3, CD300LG, UBE2D3, GSTZ1, RHEBL1, TRIM8, RBM8A, RAB7B, DESI2, STARD3,
GRAMD1B, GPBP1L1, C19orf38, DRG2, CAMK2G, AGO4, CDKN2C, GLDC, DRAM2, TLK1, ACOT11, EPSTI1, ACTA2, CSRNP1, DBF4B, RLF, LGALSL, EXOC3L4, DNAJB6, ARHGEF38, CLYBL, IL17RA, SIM2, ANKRD28, NFU1,
P3H4, E2F3, SIAH2, PTPRS, ATG2A, CAND2, H1-0, ARHGEF10, DDX42, SYN1, CCDC80, MRGBP, FBXL8, BTN2A1, SF1, ELFN2, FAM133B, LONP1, SEC31A, BMPR1A, DHX38, ASTE1, MEX3D, C8orf74, UNC45A,
KCNAB3, GLIPR2, PRPF4, HTD2, FBXL15, TIGD6, AGK, STPG1, INPP5F, ZNF384, PTPN14, CHD4, METTL22, PAAF1, EBP, GATA6, RUNX1, SYDE1, PTCD3, OPTN, ZNF775, TYW2, CIMIP5, ZNF575, DIRAS2,
FANCA, ALKAL1, H2AC11, HOXC13, INSYN2B, P2RX5, LRRC37A3, ZNF367, SLC67A2, VMO1, XRCC4, ZNF500, POMT1, GTF2H1, CPD, FAN1, TRAF7, MARS2, RNF223, H2AC12, PRKX, FAH, ZDHHC18, PSME1, DRC12,
SRGAP1, VSIR, RGS12, ZNF385C, C2orf81, ZBTB44, PDP1, RECQL4, PDE7B, TSPAN15, NT5C2, ZNF280C, PHKG1, NECAP1, MTRFR, SLC30A3, CAMSAP2, NUDT15, POM121L2, GTF3A, SELENON, SLIT3, ZNF175, RPS3, NDST3,
NACC1, ARMC3, ATP13A1, CNN3, SLC25A16, SMARCAL1, ZNF614, CISH, TXNDC16, PPP1CC, MYLK3, CYB561D2, ZFP30, CCDC14, UBE2T, SIRT1, FAM76A, DIXDC1, GBA2, SNX10, SCYGR1, TCEAL9, MYO5C, MZT2A, CDC42BPG,
ITGA3, SH3TC2, GRM8, DAGLA, SEMA6D, RPRM, GFPT1, POLR2G, PLAU, WWOX, TRAPPC2B, LAGE3, UBASH3B, BEND6, MIX23, TSPAN13, CBFA2T2, SNX1, GSTCD, DDX46, SBF2, SNCB, NIPAL2, DCXR, TMA7,
ADAMTS17, DSE, ZZEF1, GINS4, RERGL, NOL11, CHEK2, INIP, DDAH2, FNBP1, GADD45A, NAP1L5, SREBF2, RARS2, RND1, CASP4, JUP, TPGS2, KAT5, SLC35F3, GPALPP1, ELAC1, C14orf132, RASGEF1C, CCAR1,
PUS7, FSTL4, SMIM13, ZC3H10, TXNDC17, RALGAPB, NAB2, C2CD2L, SLC46A3, STARD13, JADE1, CTR9, TBC1D24, SPATA17, ZNF517, PATJ, SERTAD1, KRT7, SUMF1, EBNA1BP2, UBE2O, ICE2, SVOPL, HIGD1A, BLZF1,
CLTC, P3H2, RAB33B, NINJ2, HUNK, OLFML3, OSBPL2, ATP2B1, CHTOP, ZNF321P, LEPROTL1, COG1, SNRPA1, ZNF394, FBXW9, PPIL2, PHF5A, NPR3, PRKACB, CEP95, FAM229B, CCDC125, LIN37, TMEM41B, LTN1,
CASP10, ZNF319, MAP3K2, COPS6, VWA8, SEMA4F, ZC3H11D, PDGFA, EZH1, FAT1, TMEM175, CDC34, PTGER2, PPP1R16A, TMED3, ATG13, NOVA1, RELL2, METTL2A, RNF20, KIF20A, PHYKPL, THAP6, ABCC11, TRMT10C,
SORCS2, INPP5A, ALCAM, DNA2, PALS2, ALDH1L2, ASCC3, ZNF281, SYTL4, TICAM2, ZNF558, DPY19L4, NDST1, KLRG1, DOP1A, SRFBP1, STXBP4, TMCC2, SYT1, CLCN4, NME9, CAVIN2, ING3, PLPBP, ERMAP,
BTD, AQR, ENKUR, AVL9, ALKBH4, RFX2, MST1, ZKSCAN4, FAHD1, SNRPB2, SNRNP27, PDE9A, SYNGR2, FBXO48, VSIG10, LDAF1, KCTD7, DACT1, WNT2B, FLOT2, NEIL1, ELAVL3, ZNF334, RAC1, ZC3H7B,
GFOD2, ZNF599, OXCT1, KREMEN2, CCDC25, MTURN, CD2AP, TESK1, SH3BGR, JAK3, PCSK1N, FJX1, TRGV9, MMACHC, FAT4, ABCB9, RNF220, ATP6V0A1, MMP2, EIF5, MTMR11, CENPA, NTRK1, DAGLB, EEF1AKMT2,
KIF27, ZNF48, CEP112, TAMM41, POLG2, GSG1L, ARMC5, ACTN3, CPNE1, PSTPIP2, ZNF442, SERPINE2, CDK12, ZNF419, VMP1, TRMT2B, DDX47, CDC123, POPDC1, SLC25A29, SPRY4, SLC25A5, KLF2, HCN3, SMC2,
RUNDC3A, LRRC23, CSRP2, RTN4RL1, LCN2, RNF144A, WDR83, CARMIL3, TANGO6, TRIAP1, SFT2D1, AMPD3, DYNC2H1, SLCO5A1, ZNF124, ALG5, ODF2, PMPCB, ESYT1, AEN, LCORL, PQBP1, BSDC1, ZRSR2, HOXA7,
BMP6, DKKL1, EIF2B4, PGBD5, GPC4, DPP3, SPTLC1, FOXA1, ZNF142, ATP1B3, TPRG1L, RAB13, DTWD1, CETN3, DEF8, GPNMB, FAM199X, AMD1, ATP5PB, TRIM41, H2BC17, IGSF22, PTEN, COG7, COPS5,
DAP, DBNDD1, PLPP1, MAST4, C5orf52, VAPB, NRN1, SEPSECS, KLHL22, ZHX1, TOP2B, RPL4, SIX2, H2BC21, LONRF3, PAX1, ZMAT1, FADS2, MRPL21, GAPVD1, DKC1, KLHDC4, PACSIN3, SPECC1, TARBP1,
SLC2A3, EGLN2, ZNF254, AP1AR, SH2D5, EIF3K, HDAC3, FXN, TEDC2, OSBPL11, ZNF511-PRAP1, SLC38A2, AHRR, PROSER3, CDKN1B, ADAM11, ISM1, NAGLU, SCRN2, PRELID3A, FHIT, SOWAHD, QPCTL, MSI2, RABGGTA,
PPP1R3D, USP20, PGBD1, CCL28, POLG, LMLN, PSMD8, ZNF182, MRPL37, COQ9, MYO6, RRAGB, MRPS31, KIF9, CBX6, ARMH1, PDCD10, DHX57, DPYSL5, YY1, POLR2D, ATP5MG, H2BC26, CMTR1, SDHC,
PTGS2, RIBC1, NFE2L2, NOL3, SLC25A46, CAV2, MGME1, ZBTB11, ARFGAP1, APOBEC3D, MLST8, PSME2, KIZ, BRCA2, CDHR2, NHERF1, ELF3, NDUFV2, PSMC5, GPC2, POFUT4, FLACC1, TDRD10, ARPC5, GAS2,
PPEF1, MIGA1, GCAT, CPSF2, TRAF1, NUDT11, CBFA2T3, SPMIP8, AHCY, DENND4B, FNDC10, PARP1, MTCH1, PADI1, MSL2, CFAP97D1, SMIM19, PRMT6, HIC1, TAF15, FAM161A, COP1, POU2F3, DNASE1, RAB18,
GNG10, PICALM, TMEM11, RNASEL, REXO5, GMIP, CDC20, UBE4A, ZNF174, LAMP2, ABHD8, RUBCN, SPDYA, INAVA, CCNG1, FCRL6, HRK, SH3BGRL3, RPRD1A, MCRIP2, THAP4, TPM2, MRPL17, LPCAT3, ESF1,
UCHL1, NCBP2AS2, DNAAF8, BIRC2, C1orf53, CAPZB, IFT54, PRSS12, NEK4, UNKL, CCL2, GLS, PTPRN2, GXYLT1, LCK, LRCH4, PPIC, ZNF35, USP42, YBX1, SLC25A27, IFI16, SOX13, XYLT2, VPS41,
PIK3R4, PCNX3, GOLIM4, SLC2A9, MATR3, ZYG11B, METTL15, MARS1, MYL3, COG8, GPC5, PSD, C5orf24, SMC3, NONO, BLTP1, ITGBL1, COQ8A, RNF213, RPS15, SPIN4, COL27A1, NDUFA5, NEK5, TSTD3P,
ATF2, ANAPC2, GRHPR, CHST14, RAD51AP2, SLC39A13, CAMKMT, CDIP1, KAT2B, XKRX, CDS2, INTS15, NLN, SLC22A11, ZNHIT2, ABHD6, RPL18A, SLC39A7, APC2, AASDH, ACIN1, ATG4C, SETX, CARD10, GRHL3,
UBE2H, ITGA5, CDC45, MED24, TMEM132A, LEPR, FCSK, WRAP73, ARF4, SUPT5H, IQANK1, SCHIP1, VAT1L, BAIAP2L2, WDR36, G3BP2, ERAP2, PPP1R35, SCN4A, MFSD2A, PCOLCE2, TRNAU1AP, NKX3-1, NCR3LG1, SYAP1,
NEFH, TOMM40L, TRIM14, PSMA6, ANO3, PSMC4, ZNF670-ZNF695, SEPTIN4, DNAJC14, NDUFV1, MYL11, DNAJC28, PRKAG2, BMP2K, RNASE4, ELP2, TMEM272, TMEM52B, FZD4, PPRC1, SLC27A2, ANGEL1, KIRREL1, ZNF697, PPP1R3B,
SPINT2, FGD1, JADE2, TTC12, PRPF3, PDZD8, SNX15, BACE2, TRIM47, OAZ2, DDX41, ERN1, INAFM2, PCBP1, H3C1, RAD51, SLC47A2, LTBP2, ZNF460, SLC25A48, RTRAF, STOM, TRIM46, NUDT16, EID1,
CCDC62, LACTB2, NUP35, SUPT3H, ESS2, SP5, RCE1, FAM169A, LDAH, FBXO46, SFI1, RALY, SLC2A1, RASL10B, TRIM23, TULP3, CASP2, RIF1, PHRF1, SMCR8, NPM3, TCP11L1, KAT8, PNRC1, CCT8,
SMARCA2, HPSE, PHF8, RBP3, ISL2, RFWD3, PHC1, FAM3C, ZNF260, NOX5, DNAL4, RFX4, FAM234A, FGFRL1, MTTP, SLC25A11, PGK1, ANKRD24, RBMS1, SAR1B, PDZD7, SSR2, ATF7IP, ASPM, STAP2,
FLT4, PTMA, ZCCHC4, SLC25A25, ALDH4A1, PIKFYVE, RAET1G, LTBP1, PFN1, SRP54, ASB6, NPAT, SYTL1, ENOSF1, KIAA0232, CCDC97, FNDC8, CEBPZ, TTC14, PUM1, QRICH1, TFPI2, PRKAG1, CASD1, MELTF,
HMGN4, ELOF1, CETN2, NACAD, CRYBG3, PCTP, LOC402624, CRACD, PTDSS2, PTGER4, MARVELD1, APH1A, SNCA, MTG2, NOAZFP, GOLGA8B, OGFOD3, USP14, KLF6, RPEL1, FLT3LG, RPL7A, MZT2B, LDHD, OPALIN,
ELP1, H2BC11, CNOT4, SENP7, DCTN5, NCAPD2, RTEL1-TNFRSF6B, RAB29, HSDL1, TCIRG1, TNNC1, MRM3, SULT6B1, MYO5B, NDUFAF4, GFUS, LMO4, ZNF148, RRAGA, HPDL, KLHDC3, GLRA3, MAN1A1, GOLGA1, GLRX,
INTU, TDRKH, KIF3C, MYO9A, PLEKHG4, PINX1, JUN, CYP20A1, ATG16L2, SEMA3G, TOX2, NBPF14, THUMPD1, DAB1, AGFG2, IL17RB, KCTD21, CCDC163, PSMD3, GSN, PRKCI, MICU2, BTK, DNAI4, ARHGAP26,
WFS1, CAVIN1, MCHR1, LYSMD3, FAM222A, DDIT4, BRI3, ARL2-SNX15, RBM38, TINCR, ZNF280B, RPUSD4, RFLNA, CNOT2, SCAMP5, LAMB2, TOR1A, ZBTB38, SLU7, TLE2, KRTAP4-3, DNAJB2, TLR1, TMEM179B, EMC1,
LLGL1, DDOST, ADAM19, C2, AP1B1, KCNK7, CFAP300, TIMM23, CHGB, USP28, AREL1, CREB5, B4GALT6, SMOX, ULBP1, LRP2, RSPH4A, DNAAF1, SEC23B, THRA, KCNB1, DCLRE1C, TMEM140, HCN1, RDX,
PRKAA1, PBRM1, ATP6V0E2, FXYD2, ARL3, MRPL15, RAB6A, STX1A, LTBP3, TMEM44, ATP7A, AREG, ATP2B4, SRSF2, TRBJ2-7, KCTD14, RXRB, GSDMC, CANT1, CACFD1, SURF4, SEPTIN6, FAM53C, SREK1, ZNF57,
DHX37, KMT2E, FYTTD1, TAF1D, MRPL3, EPB41L1, COMMD10, ZNF805, TLE4, RBM15, PRRC2B, FAM219B, CENPI, TTC23L, ERCC8, BCL3, TRIM52, CNOT7, POLR1B, FUBP3, GRSF1, SENP5, RAB27A, COPA, KCTD1,
TIMM50, MPZL2, RILP, SERTAD3, UROS, RHOT2, HELZ2, SULT1A1, DDX55, ZSWIM7, YJEFN3, GRIK4, PIP5K1C, NPL, FAM174B, SPEF1, CEP85, PNO1, SNRPD1, FKBP4, FGF21, CSNK1E, SMNDC1, SZT2, MN1,
POP7, GPCPD1, NPEPL1, CSKMT, STX16-NPEPL1, ZNF862, CBR4, GOLPH3, MSN, BAZ1B, VLDLR, LEMD1, GNA12, IFT122, RAB9A, TOMM70, TASOR2, TRAPPC8, LYNX1, UBTF, HMGA2, PRKCSH, C1QL1, GRIA2, NXT1,
MKRN2, DHFR2, IL27, SMIM1, TMEM127, U2SURP, H2BC12, BICDL1, C10orf53, JARID2, CREB3L2, PPP1R3E, TMCO1, RBPMS, PHF1, DCAF12, UBE2S, SMCO4, ZNF440, MME, NSMF, NRN1L, FARP1, PSMG3, SOX7,
ELP5, C12orf43, TKT, APTX, ZNF888, SH2D3A, HMG20B, CDKN1C, FAM81A, SLC35A3, AIDA, ZCRB1, MARCHF7, EYA3, PIP4K2B, POLR2B, IGBP1, SMPDL3B, PTMS, TXNDC12, TAPBP, EXO1, COX11, ADGRB2, RFC1,
CFAP251, ZNF177, PLPPR3, ELK4, MRPL11, TMUB1, BRPF3, CISD3, SCAMP1, IKZF5, AMOT, PCM1, COMMD8, MTLN, SPTB, TRAPPC14, ANTXR2, LRRC1, PRDM11, ZNF233, TMEM107, TOGARAM1, KIAA2013, TMEM106C, PTPA,
GATAD2A, N4BP1, COPS7B, STEAP1, ZNF251, ACER2, NUP205, MTOR, WHR1, STRIP1, ANAPC16, NEUROD4, RPL6, ARAP2, POLR3K, TENT2, OGFRL1, NDRG2, CWF19L2, ANAPC13, NUP62CL, TSGA10, HMGA1, SET, PRAG1,
SNX16, TNFRSF21, TIMELESS, NEDD1, BIN1, NRG2, H2BC3, PTPRG, UBE2Z, TFPT, ALS2CL, NSUN2, F2RL1, TPM3, UBE2E1, OSGEPL1, SFPQ, VAMP1, SPSB4, GABARAP, HLA-DMA, SELENOT, TRAPPC2L, AGGF1, EDF1,
MAGT1, ZNF317, TMUB2, CBLN1, ST6GALNAC6, CEP131, ARNT, DNAJC25, ASNS, HDHD2, MINPP1, MADCAM1, NUBPL, SNRK, RPL23A, GEMIN7, TTF1, TMEM106B, BCDIN3D, UBE2I, ATF7-NPFF, LRRC75B, OTUD3, SLC19A1, TTPAL,
DCUN1D2, PLEKHH3, NDC1, WWC3, IFRD1, ZNF449, PARP14, STK38L, PEG10, WDHD1, RPL22L1, KCNE2, POLR3GL, CENPM, CEP70, RAB11FIP1, VASH2, XPO5, ASAP2, CIAO2A, HSPD1, INTS1, BEND3, NLRX1, STX18,
CELF1, FAM32A, TRIM32, MPND, RPA3, ATR, MAP3K11
